microRNA set: GO0061337 cardiac conduction
Species: Mus musculus
Database: miEAA, miRWalk GO mature

microRNAs (10):
- mmu-miR-301b-3p
- mmu-miR-7b-5p
- mmu-miR-425-5p
- mmu-miR-324-3p
- mmu-miR-17-5p
- mmu-miR-181a-5p
- mmu-miR-206-3p
- mmu-miR-340-5p
- mmu-miR-1a-3p
- mmu-miR-9-5p
